Gene list: Retinitis pigmentosa
Organism: Homo sapiens
Source: Harmonizome dataset ClinVar Gene-Phenotype Associations
Set type: phenotype
Association: gene-phenotype associations by crowd-sourced curation
Measurement: genetic association by literature curation
A retinal degeneration characterized by the gradual deterioration of the photoreceptors or the retinal pigment epithelium of the retina leading to progressive sight loss. (Human Disease Ontology, DOID_10584)
Link: http://www.omim.org/entry/268000

Genes (24):
- BEST1 (bestrophin 1)
- CNGB1 (cyclic nucleotide gated channel subunit beta 1)
- CRX (cone-rod homeobox)
- EYS (EGF-like photoreceptor maintenance factor)
- IMPG2 (interphotoreceptor matrix proteoglycan 2)
- LRAT (lecithin retinol acyltransferase)
- MAK (male germ cell associated kinase)
- MERTK (MER proto-oncogene, tyrosine kinase)
- MYO7A (myosin VIIA)
- NR2E3 (nuclear receptor subfamily 2 group E member 3)
- NRL (neural retina leucine zipper)
- PCARE (photoreceptor cilium actin regulator)
- PDE6B (phosphodiesterase 6B)
- PRCD (photoreceptor disc component)
- PRPF6 (pre-mRNA processing factor 6)
- PRPH2 (peripherin 2)
- RHO (rhodopsin)
- RP1 (RP1 axonemal microtubule associated)
- RP1L1 (RP1 like 1)
- RPGR (retinitis pigmentosa GTPase regulator)
- SNRNP200 (small nuclear ribonucleoprotein U5 subunit 200)
- TOPORS (TOP1 binding arginine/serine rich protein, E3 ubiquitin ligase)
- TULP1 (TUB like protein 1)
- USH2A (usherin)
